Opistophthalmus carinatus: curated Gene Ontology annotations
Source: UniProt-GOA
Evidence codes: EXP inferred from experiment; ISS sequence or structural similarity

extracellular region (cellular component, GO:0005576)
- P83313 (Opistoporin-1): located in, EXP PMID:12354111
- Q5VJS9 (Opistoporin-4): located in, ISS
